Organism: Mus musculus
Source: miEAA, miRTarBase mature

microRNAs (2):
- mmu-miR-324-3p
- mmu-miR-9-5p

microRNA set: Tsc1
